# negative regulation of calcium import into the mitochondrion (GO:0110099)

Organism: Mus musculus
Source: miEAA, GO Annotations indirect mature

microRNAs (11):
- mmu-let-7b-5p
- mmu-miR-101a-3p
- mmu-miR-149-5p
- mmu-miR-150-5p
- mmu-miR-155-5p
- mmu-miR-182-5p
- mmu-miR-199a-3p
- mmu-miR-214-3p
- mmu-miR-29b-1-5p
- mmu-miR-342-5p
- mmu-miR-709
